Congenital dyserythropoietic anemia type II ORPHA:98873
Homo sapiens, Enrichr library Orphanet Augmented 2021

Set type: genes associated with a disease
Resource: http://www.orphadata.org/

Genes (101):
AAGAB, ACAT2, ACTL6A, ADSS2, ALG2, ALG5, API5, APTX, ARCN1, C1GALT1C1, CANX, CAPZA1, CCT5, CCT8, CDC123, CDC23, COPB1, CPSF3, CSTF2, DARS2, DDOST, DHX15, DHX9, DPAGT1, DPM1,
DPP3, EIF2S1, EIF3D, EIF3I, EIF4A1, EIF4A3, FAF2, GART, GDI2, GLE1, GPN1, GSS, HNRNPC, HNRNPF, HNRNPK, ILF2, INTS14, KARS1, LRRC59, MANF, MAPRE1, MARS1, METTL13, MGAT2, NAA20,
NARS1, NIP7, NIPA2, NSDHL, NUDT5, PCNA, PDIA3, PDIA4, PDIA6, PGK1, PGM2, PLRG1, PPIA, PRELID3B, PRMT5, PRPF4, PSMA1, PSMA5, PSMC2, PSMC4, PSMD10, PSME3, PWP1, RAE1, RAN,
RPN1, RPN2, RTCB, SEC23B, SLC25A5, SLC35A2, SMG8, SMIM15, SNRPB, SQLE, SRP54, SRP72, SRPRB, STIP1, STT3A, TCTN3, TM9SF2, TMBIM6, TMED2, TMX2, TRMT6, TXNDC12, UTP18, XRCC5, XRCC6,
XRN2
